Organism: Homo sapiens
Source: Harmonizome dataset GO Molecular Function Annotations 2023
Set type: molecular function
Association: gene-molecular function associations from curated gene annotations
Measurement: association by literature curation

Genes (7):
ACP1, ACP2, ACP3, ACP4, ACP5, MINPP1, POLG

Set: acid phosphatase activity
Catalysis of the reaction: an orthophosphoric monoester + H2O = an alcohol + phosphate, with an acid pH optimum. (Gene Ontology, GO_0003993)
Link: http://amigo.geneontology.org/amigo/term/GO:0003993
